# Laryngismus stridulus

Organism: Homo sapiens
Source: DisGeNET, all sources
Class: Finding

Score 0.1 to 0.3 (7):
- BTD (biotinidase)
- LAMA3 (laminin subunit alpha 3)
- LAMB3 (laminin subunit beta 3)
- LAMC2 (laminin subunit gamma 2)
- TAF1 (TATA-box binding protein associated factor 1)
- KMT2B (lysine methyltransferase 2B)
- UBE3B (ubiquitin protein ligase E3B)

UMLS: C4551676
